GLYR1
Homo sapiens, miEAA, TransmiR Transcription factors precursor

microRNAs (2):
- hsa-mir-12136
- hsa-mir-4485
